Organism: Mus musculus (genes given as human orthologs)
Source: ChEA3, literature ChIP-seq library
Content: genes bound by the factor in one published ChIP-seq study

Putative targets (1396):
CDC42EP3, SARS2, SLC30A1, SMAD7, PGAP6, PLCB3, SOD2, BLOC1S1, CFAP52, RPL18, TK2, KRT17, ZNRF1, JAK3, MOSPD3, BCAR1, COMT, EPHB3, SIGMAR1, MTFR1, TXNRD2, PCP2, LEFTY2, VCPIP1, ZFP57,
WRAP53, PROKR2, SLC6A15, ANO6, KLF2, UGGT1, PPM1L, CMTM3, PYCARD, AQP5, CHST10, CMTM1, RPAP1, CYP2S1, EEF2K, STK40, ID2, CUL7, SAMM50, EIF1, EFNB3, ABI3, KRTCAP2, NID2, ADGRE5,
TCEA3, ARHGAP12, SLC12A4, SLC66A3, ATF4, NLRP3, REEP3, HTR5BP, CST3, MCRS1, METTL1, ENPP4, RAF1, CDK5RAP2, POLR3B, TPM4, CENPH, TLX2, YBX1, LRCH4, AKAP12, SERINC1, TSEN34, PAK1IP1, SLC25A1,
DLL4, DPYSL2, TMEM175, RIPK3, CSRP2, FKBP5, CD9, NEK2, ACOT7, PCK2, ACIN1, WNT8A, CLCN6, DPYSL5, SIX2, SP5, PHF23, PDCL3, IGF2BP3, TCF19, CFAP263, SNX10, PLEKHH3, ZNHIT1, TOB2,
NPHS1, SH3BP1, RAB3C, CALM3, SDHC, MBOAT7, CNTNAP1, MRPL38, CSNK1A1, EOMES, PPP2R5B, LFNG, TBC1D9, SCN4B, MSH5, COPS5, ADAMTS4, SLK, ACVR2B, EPB41L5, NPDC1, FN1, HYAL2, RPL8, TUBA4A,
DSG2, ABHD11, CHD9, TJP2, IQGAP1, XRN2, TLNRD1, NGFR, ADAM19, ACKR5, PADI2, PEX3, SGCB, QTRT2, RNF14, TUBB2A, RFTN2, CFL1, H2AJ, CTNNA1, RIF1, GSX1, SLC20A1, LY6G6C, XPO1,
HOXA7, CSNK1G2, VPS4B, KIFC1, PPIP5K1, FOXD3, HOXC6, PRKAR1B, CCL27, H4C6, FZR1, HPS3, SLC30A2, NCK1, DDX5, OPN3, LHB, IGSF9, NUP43, UTP4, CPSF1, ZMYND15, STT3B, STMN3, HNRNPA1,
CYTH3, NCAM1, L1CAM, PLEKHG2, MGST3, MYBL2, MRPL13, TLE2, FBXL8, APRT, BAK1, SLC25A40, EZR, MAFB, DCTD, C2CD2L, PPP1R14D, RANGAP1, H4C1, ARHGAP45, SLCO4C1, AANAT, CENPL, CSNK1G1, HSPA1B,
PIDD1, RNASEH2A, SPRYD3, SNUPN, ANAPC13, SLC25A36, SLC6A7, HINT1, FCHO2, THRAP3, SHF, CHMP2A, RANBP17, TBL1X, FRAT1, RBKS, NANOG, NPR3, GLUL, ROR2, H1-3, CDKN1A, FLRT2, POLD1, PDGFA,
EPHX2, MGA, SH3GL1, CALR, NIF3L1, PTMA, CLDN14, KIT, RPL31, PLEKHG3, ARHGEF18, SPIC, OAS2, KIF5A, HS3ST3B1, AK1, RPL7A, GFRA2, METTL4, STX8, NCOR2, ATN1, B4GALNT4, LRRC34, PLEKHF1,
UTF1, KIF1C, LRRC2, AOX1, GMPR2, ADCY4, ZCCHC14, ACKR3, CAVIN3, SKI, RHEB, PKM, BIRC6, TMEM37, FUBP3, H4C12, SLC35F5, MSH6, GRPEL2, DHODH, NUDT21, CD38, MARS2, NDRG1, RAB5B,
KRABD3, RPL23, GFER, GJB4, TSPAN4, PLA2G6, RAB10, ASS1, NUCKS1, RABIF, KCTD18, GPD1L, NANOS3, GNA11, AGFG1, PTPN6, MNAT1, ST14, TPD52, OPLAH, SNAPC2, TIPRL, MSN, CFDP1, SLC6A1,
CAPNS1, CCN1, PLEKHJ1, ZFP41, PRMT2, PTPN14, HSPA2, ZBTB7A, TNIP2, OSR2, BDNF, EIF2A, DCUN1D3, MT1A, PTPN12, PRUNE1, SORCS2, EEF1A1, IL10, DGKA, MAP3K1, PLEC, PNKP, AIMP2, GNPDA1,
TMEM51, CBX5, STOML1, VWC2, HELZ, STEAP3, NUPR1, PMEPA1, TMEM129, MICU2, WEE1, SET, SRP54, ZFYVE28, HNRNPDL, F2RL1, CERS4, XBP1, GSK3B, ALS2, FXYD1, BRD8, TAPBP, EMILIN1, SASH3,
CDKN1C, ELP1, GABBR1, SLC1A3, ALG9, NLN, CLN3, PGGHG, PEBP1, TUBB2B, H2BC13, PYGO2, IFI30, TUFT1, ALKBH2, TMEM168, NODAL, CDC42BPB, NPTXR, IPO9, MAP2K7, GJB5, EPB41L4A, TBL1XR1, MOV10,
ARHGAP28, ANAPC2, MALL, RYBP, RALB, DDB1, NNAT, RPL12, PRR13, MARS1, ESYT1, H2AC7, GDF15, ZNHIT2, ECHDC2, RPL10, RAD9A, HAS3, PDE8A, RHOF, CREB3, VPS37A, SOX30, MREG, SENP5,
SLC39A4, CASQ2, CLDN7, CNGA1, TMEM74, FBXL19, FXYD7, HSPA1A, SMCR8, NHERF1, RWDD1, ARHGAP26, MYOZ1, EVX2, RPA3, PCNA, TMEM65, SOS1, INTS3, TNFSF13, RAX, LOX, BRIP1, SPATS1, MTBP,
BCL3, HS6ST1, POU2F1, JPT1, MORF4L1, IMP4, SLC38A2, ADAT2, ANKRD13A, SOX13, PNPLA2, S1PR2, RND2, ABCC5, PPP1R15B, YPEL3, HMGA2, NPC2, PLEKHF2, TJP3, ZFP36L1, CEP95, CDCA7, LGI4, SLC44A4,
TBC1D19, ETFB, LYRM1, PTPRS, SMYD2, SLC25A25, GPR84, PDK1, FARP2, ELL, PTBP1, EBF1, PARP14, ZFYVE16, PTGFRN, CKMT1A, CACNA2D3, DRAM2, TLCD1, HTRA1, JUP, SLC26A2, SYNGR3, ASCL2, PMVK,
ANXA5, AP2B1, APOE, RLIM, NKX1-2, CDC37L1, SOX12, SLC1A1, GNB2, MRPS12, IFRD1, GFPT2, LASP1, RNASEH2B, SHC1, HSPA1L, NAA80, HOXD10, TFB2M, SFXN3, RTN3, H2BC8, TXNIP, JUNB, TCTA,
PDIK1L, PPIL3, ATG9B, HOXA13, ARL4C, ADM, TRIM46, TWF2, PDLIM5, H2AC8, EN2, RPS11, PRPH, EVX1, BMP8A, TBC1D13, MAP1LC3B, NSFL1C, GAK, PRDX4, B3GNT7, PSPH, RGMA, FYRD1, HOXD9,
AFMID, ADRB1, RPL22, GPA33, SRC, ZC3H7A, GSG1, GBX2, RARG, POFUT2, FOSL1, KLK1, ZFP36, ATG7, TSPAN9, TYMP, KAT7, IRF6, CAD, GAD1, CABLES2, RPLP2, MAPK6, SLX1B, MIS12,
NVL, LIN28A, IFITM1, FEV, PLEK2, SAMD4B, CAPN10, WFDC2, SLC12A7, MAN1B1, CRIPTO, RASSF1, MFSD1, BCAT2, NEFL, HSF4, DDX19B, KIF1B, BCAR3, PLTP, SLBP, SLC12A8, CLTC, LRPPRC, TMEM63A,
MTNR1A, ESCO2, GNAI3, SLCO4A1, SGK1, LRSAM1, GPD2, MNT, PIP5K1C, MT2A, COQ10B, GTF2I, STXBP2, RRM2B, DIDO1, NCK2, PLOD3, AP1M1, ACTG1, SGO1, PGM2, OCLN, PPIL1, SERTAD2, PLA2G15,
RALBP1, COG1, CDK5, KLF4, KRT19, ACTR6, SLC5A6, NPEPPS, GRSF1, CAPN2, RTEL1, CNOT7, TBX3, PIKFYVE, LY75, MAD1L1, KLHDC3, E2F4, ST6GALNAC6, SLC3A2, STK11IP, TMEM131, AMOTL2, SLC13A2, KCNC2,
NDN, MSX2, TMEM177, SPP1, NRM, RPP25, HIC2, ORMDL2, ESPN, TERF1, ZC3HAV1, TMEM50A, TAGLN2, GLCCI1, TRPM4, CKAP2L, CARHSP1, KLC4, JAKMIP1, FABP5, ARHGAP30, TACC3, SEMA6B, LMBR1L, CD37,
SSNA1, UBE2O, CBX1, B3GALT6, ATG4D, RCC1, BAIAP2, GPR139, HES1, ASXL1, TCP11, KIF2C, ACTB, UNC13A, HDAC10, AGTRAP, KRT85, JADE2, NECTIN1, ATOH1, KATNB1, ACBD4, MAX, DEPDC1B, PUM1,
PTCH2, ARHGAP22, LSM4, PANX1, USP21, CCDC83, PIM1, PCGF1, PAK6, SLC44A2, CORO1C, H1-1, UHMK1, PFKP, ZNHIT3, CSRP1, ANKRD10, THBS2, ETNK2, FMNL1, CYGB, SLC44A1, CAPN5, PDE4DIP, RNMT,
STK35, MZF1, NUP88, MTHFR, WSB2, ANGEL2, GRHL3, RNF10, ROBO4, SPATA7, ACTN1, RIPK1, ICAM1, INCENP, ALAD, NDE1, CCHCR1, CD80, JAM2, SLC25A5, NKX2-2, PARP16, MAPKAPK3, WSB1, PKD2,
ARRDC5, PPP1R9B, ARL6IP1, KCNH3, CXCL16, PRDX2, PLCD1, MAPT, TCL1A, PRDX5, ACOT8, CPT1A, OXCT1, B3GNT4, SUGP2, CISH, THAP11, TMC8, HSD17B11, NUSAP1, TRIM35, H4C4, PEX12, SLC35F2, DCAF12,
FAAH, ANP32A, MYL7, RUSC2, SOX15, ARMC6, UBLCP1, PPOX, KLF9, ANKRD37, RACGAP1, DOCK1, ZCCHC7, ADD1, SOCS2, SRD5A3, LNPEP, MYO1B, DPYS, NEDD8, SNX1, DYRK3, LACTB2, KDM5B, RHEBL1,
MBOAT2, ANXA2, SPINT1, CKS1B, SLC19A3, UNG, RPS14, NOCT, USP10, RAB20, NOTCH1, RPS26, SUN2, CFC1, SHISA2, SUMO2, SLC25A4, DSTN, EIF2D, CBX3, CHRNB4, SLC18A3, MYBL1, H1-2, SPRY2,
RTN1, RPL13A, IFT140, RAC3, IRX5, ADH5, TXNDC17, PORCN, SLC38A4, H3C10, MLLT11, LIG1, PPP1R10, RET, ARNT, ARHGEF10, MYC, PCMT1, LAMC2, ATF7IP, RBM14, OGFOD1, EGR1, KIF20A, CLPTM1,
PIPOX, CCNL1, RBM38, HOOK2, CMTM6, EFEMP2, HDC, TMEM50B, TDH, SDF4, SLC15A1, ITPK1, CRIP1, GTF2A1, LIMK1, TP53, HOXA9, MAD2L2, TRIOBP, DENND2C, NDRG2, RHBDD2, ATF2, ANXA7, TPR,
HNF1B, TRADD, RAD23A, RNF13, NID1, AJUBA, OTX2, MTSS1, MPZL1, NUP160, DKKL1, H4C16, CYP20A1, GABARAPL2, SPRED1, NMUR1, EIF4A2, LRRC61, ESRP1, CKB, IRF5, LMAN2L, CCT4, SLC25A10, HSP90AA1,
UBE2C, KIFC3, KLF13, FLAD1, TBX6, H3C1, CDC42EP2, PEF1, PHLDB1, GMNN, STK32A, CENPT, NEK8, SYT14, PHLDA2, UGT1A1, LSM2, MYBPH, POU4F2, NOLC1, NOTCH4, TNFAIP1, CDX1, HYAL3, H3C4,
RPS19, BMF, MPC2, GCLC, TEAD2, KLF8, GTPBP6, TSPO, TRIB3, CAMK2N1, COBL, MED11, TMEM40, GGA2, ENO3, SULF2, H2BC14, ADA, ADORA1, LRRFIP1, CABP1, DYNC2I2, ABCB8, PAFAH2, PLCD3,
BABAM2, GRIN2A, ARV1, EXOC3L1, CBX4, HAND2, COX5A, KCTD9, RNF151, H2AX, PLAC9, SDHB, RAP2A, SLC4A2, CD55, SLC39A14, ZMIZ1, CYP27B1, VEGFC, AARS1, RB1CC1, GPRC5A, CD151, NAE1, TRIM25,
HSD17B14, LEFTY1, SERPINB5, B3GNT5, CDKL2, HSPB8, CSPG4, RDX, DCTN2, GARS1, B4GALT5, CCR6, GAPDH, TRIM7, GPC1, ARL8A, DUSP6, ADPRH, IFT20, TRIM14, SEC13, ARHGAP1, PPM1M, ZC3H12A, SLC25A19,
CHAF1A, KCNS3, UBQLN1, NOL3, TBXT, NOL12, RAB8A, DARS2, HNRNPA2B1, TM4SF5, FBXO15, BCCIP, PTGES2, TRIP4, CD109, REST, CLPB, STMN2, OGT, TKFC, CLDN4, CXCL14, CXCL12, TULP4, ZSWIM3,
ARMC5, PLIN3, INVS, CCDC25, COL4A1, PYM1, TIMM13, GNGT2, PRIMA1, SEC14L1, MYBBP1A, RPL19, ACP5, GGT1, GATAD2A, MRPL49, DERL2, BMP4, HAND1, ZBTB44, SPRED2, VAT1, DYNC1I2, HNRNPUL1, NDUFS2,
ZFP42, GLTP, ARTN, CHML, ELF3, TRIM8, DBF4, FOXRED2, ENO1, CC2D1B, ESRP2, OGA, EPB41L1, IMPDH1, PFN1, BTG2, CDC7, H2BC7, RPS29, HNRNPH1, LAPTM4A, SACM1L, HEXIM1, MANF, RNF38,
RCN1, EIF5B, CDKN2C, CBX7, APOC1, CAMK2B, H2BC3, HDAC5, HOXC12, CTDSP1, FBXO27, DHPS, SETD5, ARL15, WDFY3, TCP11L2, HOXC5, CYB5B, AACS, UBB, HOXB13, FBXO39, PSEN2, SLC7A5, ECT2,
DEF6, NFYC, MOS, ZIC5, GNA13, THUMPD1, YWHAG, KYAT3, IRAK3, PAK4, ARRDC2, GPX1, LTK, KCNH2, PDXK, RBM3, GIT2, DCLK2, DYNLL1, UPP1, DCAF10, ARID3A, PHYHD1, SCO1, PGLS,
LGALS3, OIP5, TMEFF2, ZP3, ECH1, HCK, TCOF1, TBC1D17, TXNDC9, NQO1, CRTAP, GIPC2, HAGH, PARP6, HOXB4, MYO5A, MCL1, TACR2, DOHH, RGS19, THOC1, LRRC59, MYCBP, NRDC, MOCOS,
MDK, GPR135, DDAH2, ZWINT, ELMO1, TIAM1, COPS8, NFATC2, CACNA1A, TUBB4B, EMP2, EWSR1, RHBDD3, AHNAK, ARAP1, COL4A2, TOP3A, KLF16, SDF2L1, GRTP1, DNAJB3P, CCT6A, SATB2, ITPKA, B3GNT2,
AP3B2, DIXDC1, SLC2A3, TMEM109, KLHL18, LPAR6, FAHD1, TUBB3, APOA2, TMEM97, KYAT1, PKD1L3, MOB4, AGPAT5, OCEL1, LDB1, SURF6, H2BC15, DSE, RPRM, IDH1, H2AC13, AMH, ALYREF, HRK,
EIF4H, NFKBIA, CNIH3, STMN1, CYB5R1, MMP11, SHROOM3, PGAM2, MGAT3, FBLN1, SFN, PPL, IGF2, CHST3, DNAJB1, MNX1, IER2, NEK7, TBX2, POU5F1, MMP14, NDUFB4, EMP1, PRDM8, LRRN2,
PEX13, BANP, DAB1, GOT1L1, IL36R, LYRM7, RDH5, HOXB7, CRKL, MRPS18B, PPP6C, EZH1, HEXB, PAX6, IFITM2, COQ5, BRWD1, CASP8AP2, TLE6, CAMK1D, CMKLR2, ABT1, IRF9, FGF18, USP8,
DPAGT1, TUBA1C, COQ4, ATP1B1, TMEM41B, NFATC4, ITGB3BP, TOMM40L, RBBP5, NUTF2, KRT8, TK1, CEPT1, UCK2, CSTB, APOBR, CACNB1, HYAL1, HCFC1, KLF5, ISLR2, ERP44, ACOT9, ANLN, GMFG,
PRR11, PMP22, FZD10, TRUB2, KCNH8, GDPD5, SPTY2D1, NFATC3, TUBA3C, IGSF21, MSX1, FBXO31, AKAP1, CTTNBP2NL, LZTS2, PHC1, MARK2, IRGQ, OTUD7B, WNT1, PPP1R14B, GSTM1, CCDC38, ANAPC11, ATF3,
MTMR9, GABARAP, CTSW, CLNS1A, TTL, ADGRG1, MESD, MLLT6, IFNAR2, RPL21, HSPA4L, SNAPC3, TMBIM4, GATA3, H4C8, KATNAL1, CLIC1, MPC1, NHEJ1, DHX35, EXOSC5, ZBTB40, EFNA5, SUSD2, SPHK2,
GIPC1, UBC, TMOD3, H3C8, VASP, TMEM63C, PMS2, GPR152, RGS20, TLN1, PDIA5, ANKRD53, EPHA2, SP1, DST, CNIH4, SLC8B1, E4F1, CHL1, TMC6, CIC, SLC25A39, PML, KAT2A, CBR3,
ZFP36L2, NBL1, SUN1, RASGRP2, CCDC77, KIF9, SALL4, AGER, ACADS, MFN2, FSCN1, SPRY4, LEPROT, DNPEP, PPIB, HINFP, GPRC5C, CRYZL1, PDE6A, NEURL1, BOLA2, TRIM44, MPZ, HDLBP, FAF1,
B4GALT3, JARID2, SF3A2, RPAIN, KAT14, CDCA5, FOXB1, SALL1, IGFBP5, OLIG2, MIB2, TRIP13, EPHA4, GCGR, IL6ST, MTARC2, KCNH7, ITGA3, SH3BGRL2, TONSL, ADGRA2, SFRP1, MUS81, UHRF1, CD164,
USP3, CALU, PARP1, SOX2, RMND5B, HRC, SIX3, CD82, YWHAH, SGTB, NDC1, RAB3D, DALRD3, SLC1A4, RPS2, ZIC2, FXYD4, ATP2A3, SERTAD3, CDKN1B, NOXO1

Experiment (factor, PMID, method, cell type, species): KLF4 18358816 CHIPCHIP MESC MOUSE
